Cancer-Associated Retinopathy
Homo sapiens, DisGeNET, all sources

UMLS: C0730307
Class: Disease or Syndrome

Score below 0.1, mostly text-mined (6):
- RCVRN (recoverin)
- ENO1 (enolase 1)
- GAPDH (glyceraldehyde-3-phosphate dehydrogenase)
- TULP1 (TUB like protein 1)
- SCLC1 (small cell cancer of the lung)
- PTBP2 (polypyrimidine tract binding protein 2)
